Organism: Sus scrofa
Source: Gene Ontology annotations
Aspect: cellular component
Evidence codes: IBA biological aspect of ancestor; IEA electronic annotation

Genes annotated directly: located in, IEA (19):
- SREBF1 (sterol regulatory element binding transcription factor 1)
- SEC24A (SEC24 homolog A, COPII coat complex component)
- PDCD6 (programmed cell death 6)
- VMA21 (vacuolar ATPase assembly factor VMA21)
- TMED7 (transmembrane p24 trafficking protein 7)
- SCAP (SREBF chaperone)
- SEC24B (SEC24 homolog B, COPII coat complex component)
- SEC24C (SEC24 homolog C, COPII coat complex component)
- SEC31A (SEC31 homolog A, COPII coat complex component)
- SEC31B (SEC31 homolog B, COPII coat complex component)
- SLC30A5 (solute carrier family 30 member 5)
- SEC23A (SEC23 homolog A, COPII coat complex component)
- SREBF2 (sterol regulatory element binding transcription factor 2)
- SEC24D (SEC24 homolog D, COPII coat complex component)
- A0A8W4F9H1
- STX17 (syntaxin 17)
- PEF1 (penta-EF-hand domain containing 1)
- SEC23IP (SEC23 interacting protein)
- SEC23B (SEC23 homolog B, COPII coat complex component)

Genes annotated directly: is active in, IBA (6):
- GOSR2 (golgi SNAP receptor complex member 2)
- SEC16A (SEC16 homolog A, endoplasmic reticulum export factor)
- SEC16B (SEC16 homolog B, endoplasmic reticulum export factor)
- USO1
- VTI1A
- VTI1B

Further genes annotated to more specific terms (5):
SAR1B, SEC13, KLHL12, CIDEB, SAR1A

GO term: ER to Golgi transport vesicle membrane
The lipid bilayer surrounding a vesicle transporting substances from the endoplasmic reticulum to the Golgi.
Identifier: GO:0012507
Synonyms: COPII coated vesicle membrane; endoplasmic reticulum to Golgi transport vesicle membrane; endoplasmic reticulum-Golgi transport vesicle membrane; ER to Golgi constitutive secretory pathway transport vesicle membrane; ER-Golgi transport vesicle membrane
Parent terms: is a transport vesicle membrane; is a coated vesicle membrane; part of COPII-coated ER to Golgi transport vesicle
Child terms with annotated genes: COPII vesicle coat (13)
